PMC7893038-41598 2021 83450 MOESM3 ESM.xlsx-DBP Average EA-GENE DBP
Homo sapiens, Enrichr library Rummagene transcription factors

Study: PMC7893038
Set type: gene sets mined from supplementary tables of open-access papers
Resource: https://rummagene.com/

Genes (33):
- ELL (elongation factor for RNA polymerase II)
- H2AC4 (H2A clustered histone 4)
- TBX18 (T-box transcription factor 18)
- AMH (anti-Mullerian hormone)
- PAPPA2 (pappalysin 2)
- FNDC1 (fibronectin type III domain containing 1)
- RDH10 (retinol dehydrogenase 10)
- COLEC11 (collectin subfamily member 11)
- TCF7L2 (transcription factor 7 like 2)
- ANK3 (ankyrin 3)
- THSD4 (thrombospondin type 1 domain containing 4)
- HEMK2 (HemK methyltransferase 2, ETF1 glutamine and histone H4 lysine)
- PIK3CG (phosphatidylinositol-4,5-bisphosphate 3-kinase catalytic subunit gamma)
- ACE (angiotensin I converting enzyme)
- HDAC9 (histone deacetylase 9)
- MN1 (MN1 proto-oncogene, transcriptional regulator)
- HSF2 (heat shock transcription factor 2)
- AIG1 (androgen induced 1)
- MAPK4 (mitogen-activated protein kinase 4)
- H2AC8 (H2A clustered histone 8)
- NEURL3 (neuralized E3 ubiquitin protein ligase 3)
- KIAA1755 (KIAA1755)
- MYH6 (myosin heavy chain 6)
- CDK6 (cyclin dependent kinase 6)
- BNC2 (basonuclin zinc finger protein 2)
- LCA5L (lebercilin LCA5 like)
- MYO1E (myosin IE)
- CDH13 (cadherin 13)
- PLCE1 (phospholipase C epsilon 1)
- CDKN1A (cyclin dependent kinase inhibitor 1A)
- TNRC6B (trinucleotide repeat containing adaptor 6B)
- LDAH (lipid droplet associated hydrolase)
- PLXDC2 (plexin domain containing 2)
